Organism: Homo sapiens
Source: miEAA, NPInter mature

microRNAs (11):
hsa-miR-1298-5p hsa-miR-145-3p hsa-miR-381-3p hsa-miR-20b-3p hsa-miR-221-3p hsa-miR-300 hsa-miR-299-3p hsa-miR-371a-3p hsa-miR-5195-3p hsa-miR-93-3p hsa-miR-412-3p

microRNA set: PXN
